microtubule cytoskeleton organization involved in establishment of planar polarity
Homo sapiens, Gene Ontology annotations

A process that is carried out at the cellular level which results in the assembly, arrangement of constituent parts, or disassembly of cytoskeletal structures comprising microtubules and their associated proteins and contributes to the establishment of planar polarity.

Identifier: GO:0090176
Synonyms: microtubule cytoskeleton organisation involved in establishment of planar polarity
Parent terms: is a microtubule cytoskeleton organization; part of establishment of planar polarity
Aspect: biological process
Evidence codes: IEA electronic annotation; ISS sequence or structural similarity

Genes annotated directly (3):
- BRSK1 (BR serine/threonine kinase 1): involved in, ISS (occurs in hippocampal neuron; regulates neuron projection development; regulates axonogenesis); IEA
- BRSK2 (BR serine/threonine kinase 2): involved in, ISS (occurs in hippocampal neuron; regulates neuron projection development; regulates axonogenesis)
- PAFAH1B1 (platelet activating factor acetylhydrolase 1b regulatory subunit 1): involved in, IEA
